Organism: Homo sapiens
Source: Harmonizome dataset GO Biological Process Annotations 2023
Set type: biological process
Association: gene-biological process associations from curated gene annotations
Measurement: association by literature curation

Genes (8):
DPYSL5 ALDH6A1 DPYSL2 DPYSL4 DPYD DPYS DPYSL3 CRMP1

Gene set: pyrimidine nucleobase catabolic process
The chemical reactions and pathways resulting in the breakdown of pyrimidine nucleobases, 1,3-diazine, organic nitrogenous bases. (Gene Ontology, GO_0006208)
Link: http://amigo.geneontology.org/amigo/term/GO_0006208
